Fibrinogen, conserved site
Homo sapiens, Harmonizome dataset InterPro Predicted Protein Domain Annotations

Link: https://www.ebi.ac.uk/interpro/entry/IPR020837
Set type: protein domain
Association: protein-protein domain associations by sequence similarity to domain signatures
Measurement: association by computational motif search

Genes (19):
- ANGPT1 (angiopoietin 1)
- ANGPT2 (angiopoietin 2)
- ANGPT4 (angiopoietin 4)
- ANGPTL1 (angiopoietin like 1)
- ANGPTL2 (angiopoietin like 2)
- ANGPTL4 (angiopoietin like 4)
- ANGPTL5 (angiopoietin like 5)
- ANGPTL6 (angiopoietin like 6)
- FCN1 (ficolin 1)
- FCN2 (ficolin 2)
- FCN3 (ficolin 3)
- FGA (fibrinogen alpha chain)
- FGB (fibrinogen beta chain)
- FGG (fibrinogen gamma chain)
- FGL1 (fibrinogen like 1)
- FGL2 (fibrinogen like 2)
- FIBCD1 (fibrinogen C domain containing 1)
- TNN (tenascin N)
- TNXB (tenascin XB)
